nucleosome binding
Xenopus tropicalis, Gene Ontology annotations

Binding to a nucleosome, a complex comprised of DNA wound around a multisubunit core and associated proteins, which forms the primary packing unit of DNA into higher order structures.

Identifier: GO:0031491
Parent terms: is a chromatin binding; is a protein-containing complex binding
Child terms with annotated genes: nucleosomal DNA binding (6)
Aspect: molecular function
Evidence codes: IBA biological aspect of ancestor; IEA electronic annotation; ISS sequence or structural similarity

Genes annotated directly (1):
- sap30l (SAP30-like): enables, ISS

Genes annotated directly: enables, IEA (4):
- mllt10 (MLLT10, histone lysine methyltransferase DOT1L cofactor)
- mllt6 (MLLT6, PHD finger containing)
- smarca1 (SNF2 related chromatin remodeling ATPase 1)
- smarca5 (SNF2 related chromatin remodeling ATPase 5)

Genes annotated directly: contributes to, IBA (5):
arid1a, arid1b, cabin1, eed, hira

Genes annotated directly: enables, IBA (8):
- actr6 (ARP6 actin related protein 6 homolog)
- hp1bp3 (heterochromatin protein 1 binding protein 3)
- rnf168 (ring finger protein 168, E3 ubiquitin protein ligase)
- rnf169 (ring finger protein 169)
- ssrp1 (structure specific recognition protein 1)
- supt16h (SPT16 homolog, facilitates chromatin remodeling subunit)
- supt6h (SPT6 homolog, histone chaperone)
- znhit1 (zinc finger, HIT-type containing 1)

Further genes annotated to more specific terms (6):
TGas113e22.1, hmgn3, h3c13, hmgn1, TGas081o10.1, hmgn2
